Curated Gene Ontology annotations of one organism
Evidence codes: EXP inferred from experiment; IDA direct assay; IPI physical interaction; ISS sequence or structural similarity

ferroxidase activity (molecular function, GO:0004322)
- bfr2 (Bacterial ferritin): enables, ISS

identical protein binding (molecular function, GO:0042802)
- D9N164 (Inward rectifier potassium channel Kirbac3.1): enables, IPI with UniProtKB:D9N164 PMID:16216578; enables, IPI with UniProtKB:D9N164 PMID:22231399
- mamA (Magnetosome protein MamA): enables, IPI with UniProtKB:P0DO20 PMID:20439702; enables, IPI with UniProtKB:P0DO20 PMID:21784982

magnetosome (cellular component, GO:0110143)
- mamA: located in, IDA PMID:16707673

magnetosome membrane (cellular component, GO:0110146)
- mamA: located in, EXP PMID:16707673

Organism: Paramagnetospirillum magnetotacticum
